# GOBP_CHIASMA_ASSEMBLY

Organism: Homo sapiens
Source: MSigDB 2026.2.Hs, GO biological process

chiasma assembly

Members (5):
RNF212, RNF212B, SYCP1, MSH5, CCNB1IP1

Exact source: GO:0051026
